# SPI1 (Spi-1 proto-oncogene) (part 6 of 15)

Organism: Homo sapiens
Source: GTRD 20.06
Method: at least one ChIP-seq meta-cluster of the factor in the promoter, -1000 to +100 bp from the transcription start site

Bound genes, continued:
ENSG00000235537, ENSG00000235546, ENSG00000235549, ENSG00000235559, ENSG00000235563, ENSG00000235571, ENSG00000235579, ENSG00000235586, ENSG00000235595, ENSG00000235609, ENSG00000235619, ENSG00000235629, ENSG00000235635, ENSG00000235636, ENSG00000235665, ENSG00000235669, ENSG00000235674, ENSG00000235677, ENSG00000235685, ENSG00000235689, ENSG00000235695, ENSG00000235701, ENSG00000235720, ENSG00000235733, ENSG00000235734,
ENSG00000235748, ENSG00000235775, ENSG00000235782, ENSG00000235785, ENSG00000235787, ENSG00000235790, ENSG00000235810, ENSG00000235813, ENSG00000235819, ENSG00000235822, ENSG00000235833, ENSG00000235847, ENSG00000235848, ENSG00000235859, ENSG00000235868, ENSG00000235879, ENSG00000235888, ENSG00000235895, ENSG00000235908, ENSG00000235910, ENSG00000235911, ENSG00000235924, ENSG00000235930, ENSG00000235937, ENSG00000235943,
ENSG00000235944, ENSG00000235945, ENSG00000235957, ENSG00000235968, ENSG00000235988, ENSG00000235991, ENSG00000235993, ENSG00000235994, ENSG00000235997, ENSG00000236005, ENSG00000236008, ENSG00000236012, ENSG00000236015, ENSG00000236021, ENSG00000236030, ENSG00000236053, ENSG00000236054, ENSG00000236062, ENSG00000236065, ENSG00000236068, ENSG00000236073, ENSG00000236085, ENSG00000236086, ENSG00000236090, ENSG00000236094,
ENSG00000236099, ENSG00000236105, ENSG00000236107, ENSG00000236118, ENSG00000236124, ENSG00000236136, ENSG00000236141, ENSG00000236153, ENSG00000236165, ENSG00000236172, ENSG00000236182, ENSG00000236200, ENSG00000236216, ENSG00000236235, ENSG00000236240, ENSG00000236244, ENSG00000236248, ENSG00000236252, ENSG00000236255, ENSG00000236258, ENSG00000236261, ENSG00000236269, ENSG00000236274, ENSG00000236277, ENSG00000236278,
ENSG00000236285, ENSG00000236292, ENSG00000236307, ENSG00000236318, ENSG00000236323, ENSG00000236333, ENSG00000236343, ENSG00000236349, ENSG00000236352, ENSG00000236354, ENSG00000236375, ENSG00000236394, ENSG00000236405, ENSG00000236407, ENSG00000236409, ENSG00000236420, ENSG00000236437, ENSG00000236442, ENSG00000236445, ENSG00000236476, ENSG00000236493, ENSG00000236505, ENSG00000236514, ENSG00000236519, ENSG00000236527,
ENSG00000236533, ENSG00000236540, ENSG00000236542, ENSG00000236549, ENSG00000236550, ENSG00000236555, ENSG00000236567, ENSG00000236580, ENSG00000236583, ENSG00000236591, ENSG00000236603, ENSG00000236617, ENSG00000236621, ENSG00000236643, ENSG00000236648, ENSG00000236658, ENSG00000236677, ENSG00000236686, ENSG00000236695, ENSG00000236698, ENSG00000236703, ENSG00000236711, ENSG00000236712, ENSG00000236717, ENSG00000236731,
ENSG00000236741, ENSG00000236762, ENSG00000236770, ENSG00000236773, ENSG00000236779, ENSG00000236790, ENSG00000236796, ENSG00000236797, ENSG00000236813, ENSG00000236816, ENSG00000236822, ENSG00000236857, ENSG00000236867, ENSG00000236869, ENSG00000236877, ENSG00000236890, ENSG00000236894, ENSG00000236908, ENSG00000236928, ENSG00000236930, ENSG00000236936, ENSG00000236939, ENSG00000236940, ENSG00000236942, ENSG00000236944,
ENSG00000236953, ENSG00000236957, ENSG00000236960, ENSG00000236963, ENSG00000236972, ENSG00000237000, ENSG00000237001, ENSG00000237004, ENSG00000237008, ENSG00000237021, ENSG00000237025, ENSG00000237026, ENSG00000237042, ENSG00000237054, ENSG00000237065, ENSG00000237072, ENSG00000237073, ENSG00000237074, ENSG00000237077, ENSG00000237090, ENSG00000237092, ENSG00000237099, ENSG00000237107, ENSG00000237118, ENSG00000237121,
ENSG00000237126, ENSG00000237130, ENSG00000237137, ENSG00000237138, ENSG00000237139, ENSG00000237141, ENSG00000237158, ENSG00000237160, ENSG00000237166, ENSG00000237169, ENSG00000237170, ENSG00000237174, ENSG00000237193, ENSG00000237205, ENSG00000237217, ENSG00000237234, ENSG00000237236, ENSG00000237251, ENSG00000237263, ENSG00000237264, ENSG00000237265, ENSG00000237274, ENSG00000237276, ENSG00000237285, ENSG00000237294,
ENSG00000237298, ENSG00000237301, ENSG00000237307, ENSG00000237319, ENSG00000237329, ENSG00000237331, ENSG00000237336, ENSG00000237347, ENSG00000237350, ENSG00000237352, ENSG00000237361, ENSG00000237363, ENSG00000237373, ENSG00000237379, ENSG00000237396, ENSG00000237398, ENSG00000237402, ENSG00000237415, ENSG00000237417, ENSG00000237419, ENSG00000237428, ENSG00000237436, ENSG00000237438, ENSG00000237444, ENSG00000237460,
ENSG00000237494, ENSG00000237499, ENSG00000237517, ENSG00000237522, ENSG00000237525, ENSG00000237529, ENSG00000237530, ENSG00000237540, ENSG00000237557, ENSG00000237567, ENSG00000237580, ENSG00000237585, ENSG00000237586, ENSG00000237590, ENSG00000237601, ENSG00000237606, ENSG00000237609, ENSG00000237612, ENSG00000237617, ENSG00000237620, ENSG00000237631, ENSG00000237639, ENSG00000237642, ENSG00000237643, ENSG00000237646,
ENSG00000237655, ENSG00000237672, ENSG00000237676, ENSG00000237679, ENSG00000237691, ENSG00000237705, ENSG00000237719, ENSG00000237722, ENSG00000237728, ENSG00000237729, ENSG00000237747, ENSG00000237748, ENSG00000237749, ENSG00000237753, ENSG00000237754, ENSG00000237758, ENSG00000237775, ENSG00000237784, ENSG00000237786, ENSG00000237797, ENSG00000237804, ENSG00000237810, ENSG00000237831, ENSG00000237833, ENSG00000237835,
ENSG00000237836, ENSG00000237844, ENSG00000237846, ENSG00000237848, ENSG00000237854, ENSG00000237860, ENSG00000237863, ENSG00000237864, ENSG00000237868, ENSG00000237874, ENSG00000237876, ENSG00000237877, ENSG00000237879, ENSG00000237882, ENSG00000237897, ENSG00000237922, ENSG00000237929, ENSG00000237934, ENSG00000237939, ENSG00000237940, ENSG00000237945, ENSG00000237947, ENSG00000237951, ENSG00000237953, ENSG00000237978,
ENSG00000237980, ENSG00000237987, ENSG00000238001, ENSG00000238008, ENSG00000238018, ENSG00000238021, ENSG00000238022, ENSG00000238029, ENSG00000238038, ENSG00000238045, ENSG00000238048, ENSG00000238055, ENSG00000238058, ENSG00000238059, ENSG00000238061, ENSG00000238063, ENSG00000238066, ENSG00000238072, ENSG00000238076, ENSG00000238094, ENSG00000238123, ENSG00000238132, ENSG00000238139, ENSG00000238141, ENSG00000238143,
ENSG00000238156, ENSG00000238164, ENSG00000238166, ENSG00000238168, ENSG00000238173, ENSG00000238178, ENSG00000238189, ENSG00000238190, ENSG00000238199, ENSG00000238220, ENSG00000238224, ENSG00000238246, ENSG00000238251, ENSG00000238257, ENSG00000238259, ENSG00000238266, ENSG00000238268, ENSG00000238279, ENSG00000238285, ENSG00000238287, ENSG00000238290, ENSG00000238324, ENSG00000238344, ENSG00000238755, ENSG00000238842,
ENSG00000239112, ENSG00000239203, ENSG00000239207, ENSG00000239227, ENSG00000239238, ENSG00000239253, ENSG00000239254, ENSG00000239256, ENSG00000239265, ENSG00000239280, ENSG00000239293, ENSG00000239332, ENSG00000239392, ENSG00000239395, ENSG00000239405, ENSG00000239432, ENSG00000239443, ENSG00000239445, ENSG00000239453, ENSG00000239455, ENSG00000239500, ENSG00000239503, ENSG00000239510, ENSG00000239523, ENSG00000239528,
ENSG00000239539, ENSG00000239552, ENSG00000239559, ENSG00000239569, ENSG00000239607, ENSG00000239641, ENSG00000239670, ENSG00000239696, ENSG00000239719, ENSG00000239736, ENSG00000239763, ENSG00000239783, ENSG00000239804, ENSG00000239828, ENSG00000239872, ENSG00000239873, ENSG00000239881, ENSG00000239899, ENSG00000239911, ENSG00000239926, ENSG00000239944, ENSG00000239967, ENSG00000239969, ENSG00000239985, ENSG00000239995,
ENSG00000240006, ENSG00000240033, ENSG00000240036, ENSG00000240040, ENSG00000240050, ENSG00000240058, ENSG00000240063, ENSG00000240107, ENSG00000240131, ENSG00000240132, ENSG00000240163, ENSG00000240180, ENSG00000240197, ENSG00000240216, ENSG00000240219, ENSG00000240231, ENSG00000240246, ENSG00000240265, ENSG00000240350, ENSG00000240429, ENSG00000240454, ENSG00000240459, ENSG00000240471, ENSG00000240489, ENSG00000240513,
ENSG00000240520, ENSG00000240524, ENSG00000240535, ENSG00000240562, ENSG00000240579, ENSG00000240621, ENSG00000240666, ENSG00000240695, ENSG00000240704, ENSG00000240708, ENSG00000240755, ENSG00000240759, ENSG00000240766, ENSG00000240774, ENSG00000240790, ENSG00000240793, ENSG00000240869, ENSG00000240875, ENSG00000240914, ENSG00000240919, ENSG00000240934, ENSG00000240974, ENSG00000240992, ENSG00000240995, ENSG00000241043,
ENSG00000241073, ENSG00000241095, ENSG00000241103, ENSG00000241146, ENSG00000241200, ENSG00000241202, ENSG00000241228, ENSG00000241257, ENSG00000241286, ENSG00000241305, ENSG00000241353, ENSG00000241358, ENSG00000241397, ENSG00000241411, ENSG00000241418, ENSG00000241456, ENSG00000241464, ENSG00000241473, ENSG00000241478, ENSG00000241489, ENSG00000241499, ENSG00000241529, ENSG00000241535, ENSG00000241547, ENSG00000241572,
ENSG00000241573, ENSG00000241592, ENSG00000241621, ENSG00000241622, ENSG00000241641, ENSG00000241661, ENSG00000241673, ENSG00000241690, ENSG00000241695, ENSG00000241721, ENSG00000241723, ENSG00000241743, ENSG00000241767, ENSG00000241788, ENSG00000241810, ENSG00000241815, ENSG00000241825, ENSG00000241846, ENSG00000241879, ENSG00000241888, ENSG00000241907, ENSG00000241932, ENSG00000241950, ENSG00000241975, ENSG00000241985,
ENSG00000241990, ENSG00000241991, ENSG00000242017, ENSG00000242062, ENSG00000242073, ENSG00000242097, ENSG00000242119, ENSG00000242136, ENSG00000242140, ENSG00000242142, ENSG00000242147, ENSG00000242152, ENSG00000242154, ENSG00000242156, ENSG00000242162, ENSG00000242163, ENSG00000242180, ENSG00000242195, ENSG00000242198, ENSG00000242209, ENSG00000242242, ENSG00000242244, ENSG00000242262, ENSG00000242267, ENSG00000242285,
ENSG00000242292, ENSG00000242308, ENSG00000242324, ENSG00000242326, ENSG00000242337, ENSG00000242358, ENSG00000242366, ENSG00000242387, ENSG00000242411, ENSG00000242444, ENSG00000242488, ENSG00000242507, ENSG00000242527, ENSG00000242529, ENSG00000242561, ENSG00000242573, ENSG00000242613, ENSG00000242640, ENSG00000242675, ENSG00000242686, ENSG00000242735, ENSG00000242736, ENSG00000242737, ENSG00000242741, ENSG00000242756,
ENSG00000242759, ENSG00000242770, ENSG00000242797, ENSG00000242814, ENSG00000242850, ENSG00000242915, ENSG00000242925, ENSG00000242945, ENSG00000242948, ENSG00000242951, ENSG00000242960, ENSG00000242970, ENSG00000242992, ENSG00000243007, ENSG00000243022, ENSG00000243024, ENSG00000243027, ENSG00000243058, ENSG00000243094, ENSG00000243167, ENSG00000243193, ENSG00000243243, ENSG00000243256, ENSG00000243276, ENSG00000243280,
ENSG00000243295, ENSG00000243300, ENSG00000243304, ENSG00000243328, ENSG00000243352, ENSG00000243368, ENSG00000243385, ENSG00000243404, ENSG00000243423, ENSG00000243440, ENSG00000243453, ENSG00000243491, ENSG00000243494, ENSG00000243495, ENSG00000243498, ENSG00000243501, ENSG00000243507, ENSG00000243583, ENSG00000243584, ENSG00000243609, ENSG00000243620, ENSG00000243621, ENSG00000243635, ENSG00000243659, ENSG00000243675,
ENSG00000243680, ENSG00000243694, ENSG00000243696, ENSG00000243721, ENSG00000243730, ENSG00000243766, ENSG00000243781, ENSG00000243792, ENSG00000243810, ENSG00000243822, ENSG00000243828, ENSG00000243831, ENSG00000243832, ENSG00000243864, ENSG00000243915, ENSG00000243925, ENSG00000243939, ENSG00000243961, ENSG00000243974, ENSG00000243981, ENSG00000243995, ENSG00000244009, ENSG00000244036, ENSG00000244039, ENSG00000244061,
ENSG00000244065, ENSG00000244076, ENSG00000244088, ENSG00000244124, ENSG00000244142, ENSG00000244153, ENSG00000244158, ENSG00000244159, ENSG00000244167, ENSG00000244171, ENSG00000244183, ENSG00000244193, ENSG00000244199, ENSG00000244211, ENSG00000244213, ENSG00000244230, ENSG00000244239, ENSG00000244245, ENSG00000244255, ENSG00000244259, ENSG00000244265, ENSG00000244273, ENSG00000244283, ENSG00000244286, ENSG00000244292,
ENSG00000244295, ENSG00000244300, ENSG00000244301, ENSG00000244310, ENSG00000244313, ENSG00000244331, ENSG00000244358, ENSG00000244381, ENSG00000244422, ENSG00000244461, ENSG00000244479, ENSG00000244480, ENSG00000244490, ENSG00000244493, ENSG00000244510, ENSG00000244513, ENSG00000244541, ENSG00000244556, ENSG00000244559, ENSG00000244560, ENSG00000244573, ENSG00000244604, ENSG00000244619, ENSG00000244627, ENSG00000244649,
ENSG00000244652, ENSG00000244653, ENSG00000244657, ENSG00000244668, ENSG00000244676, ENSG00000244682, ENSG00000244717, ENSG00000244720, ENSG00000244730, ENSG00000244879, ENSG00000245059, ENSG00000245112, ENSG00000245156, ENSG00000245261, ENSG00000245281, ENSG00000245322, ENSG00000245330, ENSG00000245385, ENSG00000245468, ENSG00000245526, ENSG00000245552, ENSG00000245694, ENSG00000245750, ENSG00000245768, ENSG00000245904,
ENSG00000245910, ENSG00000245958, ENSG00000246095, ENSG00000246100, ENSG00000246115, ENSG00000246203, ENSG00000246250, ENSG00000246263, ENSG00000246323, ENSG00000246334, ENSG00000246448, ENSG00000246560, ENSG00000246575, ENSG00000246596, ENSG00000246627, ENSG00000246877, ENSG00000246889, ENSG00000246898, ENSG00000246982, ENSG00000247049, ENSG00000247134, ENSG00000247199, ENSG00000247317, ENSG00000247324, ENSG00000247373,
ENSG00000247570, ENSG00000247699, ENSG00000247735, ENSG00000247844, ENSG00000247903, ENSG00000247993, ENSG00000248015, ENSG00000248019, ENSG00000248050, ENSG00000248092, ENSG00000248101, ENSG00000248114, ENSG00000248117, ENSG00000248118, ENSG00000248121, ENSG00000248122, ENSG00000248127, ENSG00000248161, ENSG00000248162, ENSG00000248180, ENSG00000248184, ENSG00000248192, ENSG00000248200, ENSG00000248208, ENSG00000248209,
ENSG00000248215, ENSG00000248216, ENSG00000248222, ENSG00000248235, ENSG00000248236, ENSG00000248245, ENSG00000248249, ENSG00000248275, ENSG00000248278, ENSG00000248281, ENSG00000248283, ENSG00000248288, ENSG00000248295, ENSG00000248302, ENSG00000248337, ENSG00000248340, ENSG00000248349, ENSG00000248374, ENSG00000248397, ENSG00000248406, ENSG00000248408, ENSG00000248415, ENSG00000248423, ENSG00000248426, ENSG00000248444,
ENSG00000248456, ENSG00000248458, ENSG00000248459, ENSG00000248461, ENSG00000248475, ENSG00000248480, ENSG00000248491, ENSG00000248493, ENSG00000248503, ENSG00000248528, ENSG00000248531, ENSG00000248537, ENSG00000248538, ENSG00000248539, ENSG00000248547, ENSG00000248552, ENSG00000248554, ENSG00000248564, ENSG00000248578, ENSG00000248587, ENSG00000248590, ENSG00000248591, ENSG00000248621, ENSG00000248626, ENSG00000248639,
ENSG00000248645, ENSG00000248651, ENSG00000248652, ENSG00000248668, ENSG00000248682, ENSG00000248693, ENSG00000248705, ENSG00000248708, ENSG00000248717, ENSG00000248725, ENSG00000248727, ENSG00000248740, ENSG00000248745, ENSG00000248750, ENSG00000248751, ENSG00000248752, ENSG00000248755, ENSG00000248761, ENSG00000248763, ENSG00000248766, ENSG00000248775, ENSG00000248785, ENSG00000248794, ENSG00000248796, ENSG00000248807,
ENSG00000248821, ENSG00000248840, ENSG00000248846, ENSG00000248853, ENSG00000248861, ENSG00000248867, ENSG00000248873, ENSG00000248878, ENSG00000248881, ENSG00000248884, ENSG00000248909, ENSG00000248921, ENSG00000248925, ENSG00000248928, ENSG00000248942, ENSG00000248949, ENSG00000248955, ENSG00000248958, ENSG00000248966, ENSG00000248969, ENSG00000248977, ENSG00000248978, ENSG00000248979, ENSG00000248986, ENSG00000248987,
ENSG00000248993, ENSG00000248996, ENSG00000249002, ENSG00000249004, ENSG00000249012, ENSG00000249014, ENSG00000249017, ENSG00000249019, ENSG00000249031, ENSG00000249049, ENSG00000249055, ENSG00000249056, ENSG00000249057, ENSG00000249068, ENSG00000249069, ENSG00000249072, ENSG00000249081, ENSG00000249085, ENSG00000249096, ENSG00000249098, ENSG00000249105, ENSG00000249112, ENSG00000249129, ENSG00000249140, ENSG00000249141,
ENSG00000249149, ENSG00000249152, ENSG00000249189, ENSG00000249207, ENSG00000249209, ENSG00000249210, ENSG00000249216, ENSG00000249219, ENSG00000249226, ENSG00000249237, ENSG00000249238, ENSG00000249240, ENSG00000249249, ENSG00000249257, ENSG00000249259, ENSG00000249262, ENSG00000249264, ENSG00000249270, ENSG00000249271, ENSG00000249278, ENSG00000249283, ENSG00000249284, ENSG00000249286, ENSG00000249289, ENSG00000249290,
ENSG00000249293, ENSG00000249301, ENSG00000249302, ENSG00000249307, ENSG00000249312, ENSG00000249332, ENSG00000249334, ENSG00000249345, ENSG00000249347, ENSG00000249352, ENSG00000249357, ENSG00000249359, ENSG00000249360, ENSG00000249362, ENSG00000249365, ENSG00000249368, ENSG00000249372, ENSG00000249378, ENSG00000249400, ENSG00000249406, ENSG00000249412, ENSG00000249416, ENSG00000249421, ENSG00000249423, ENSG00000249433,
ENSG00000249435, ENSG00000249467, ENSG00000249485, ENSG00000249486, ENSG00000249494, ENSG00000249519, ENSG00000249522, ENSG00000249540, ENSG00000249564, ENSG00000249565, ENSG00000249572, ENSG00000249577, ENSG00000249579, ENSG00000249590, ENSG00000249600, ENSG00000249623, ENSG00000249650, ENSG00000249661, ENSG00000249669, ENSG00000249673, ENSG00000249679, ENSG00000249686, ENSG00000249692, ENSG00000249735, ENSG00000249738,
ENSG00000249740, ENSG00000249741, ENSG00000249743, ENSG00000249744, ENSG00000249745, ENSG00000249746, ENSG00000249747, ENSG00000249755, ENSG00000249763, ENSG00000249764, ENSG00000249773, ENSG00000249776, ENSG00000249786, ENSG00000249799, ENSG00000249806, ENSG00000249808, ENSG00000249819, ENSG00000249829, ENSG00000249834, ENSG00000249838, ENSG00000249844, ENSG00000249846, ENSG00000249876, ENSG00000249881, ENSG00000249887,
ENSG00000249888, ENSG00000249898, ENSG00000249904, ENSG00000249927, ENSG00000249930, ENSG00000249942, ENSG00000249947, ENSG00000249955, ENSG00000249960, ENSG00000249967, ENSG00000249973, ENSG00000249976, ENSG00000249996, ENSG00000250011, ENSG00000250016, ENSG00000250025, ENSG00000250027, ENSG00000250030, ENSG00000250038, ENSG00000250039, ENSG00000250045, ENSG00000250048, ENSG00000250049, ENSG00000250061, ENSG00000250074,
ENSG00000250080, ENSG00000250082, ENSG00000250091, ENSG00000250099, ENSG00000250103, ENSG00000250106, ENSG00000250115, ENSG00000250118, ENSG00000250129, ENSG00000250130, ENSG00000250140, ENSG00000250145, ENSG00000250156, ENSG00000250159, ENSG00000250162, ENSG00000250174, ENSG00000250189, ENSG00000250191, ENSG00000250194, ENSG00000250195, ENSG00000250200, ENSG00000250213, ENSG00000250214, ENSG00000250222, ENSG00000250243,
ENSG00000250244, ENSG00000250257, ENSG00000250264, ENSG00000250271, ENSG00000250272, ENSG00000250277, ENSG00000250282, ENSG00000250292, ENSG00000250299, ENSG00000250309, ENSG00000250316, ENSG00000250322, ENSG00000250325, ENSG00000250329, ENSG00000250330, ENSG00000250331, ENSG00000250332, ENSG00000250339, ENSG00000250344, ENSG00000250346, ENSG00000250347, ENSG00000250349, ENSG00000250350, ENSG00000250354, ENSG00000250356,
ENSG00000250362, ENSG00000250381, ENSG00000250387, ENSG00000250398, ENSG00000250400, ENSG00000250403, ENSG00000250407, ENSG00000250417, ENSG00000250422, ENSG00000250437, ENSG00000250441, ENSG00000250455, ENSG00000250482, ENSG00000250485, ENSG00000250488, ENSG00000250494, ENSG00000250496, ENSG00000250500, ENSG00000250508, ENSG00000250515, ENSG00000250519, ENSG00000250522, ENSG00000250529, ENSG00000250536, ENSG00000250538,
ENSG00000250546, ENSG00000250560, ENSG00000250562, ENSG00000250564, ENSG00000250568, ENSG00000250576, ENSG00000250599, ENSG00000250600, ENSG00000250602, ENSG00000250611, ENSG00000250612, ENSG00000250618, ENSG00000250620, ENSG00000250622, ENSG00000250629, ENSG00000250634, ENSG00000250640, ENSG00000250642, ENSG00000250644, ENSG00000250646, ENSG00000250651, ENSG00000250654, ENSG00000250655, ENSG00000250656, ENSG00000250658,
ENSG00000250662, ENSG00000250666, ENSG00000250672, ENSG00000250677, ENSG00000250678, ENSG00000250692, ENSG00000250698, ENSG00000250703, ENSG00000250705, ENSG00000250711, ENSG00000250721, ENSG00000250725, ENSG00000250727, ENSG00000250740, ENSG00000250750, ENSG00000250760, ENSG00000250762, ENSG00000250767, ENSG00000250768, ENSG00000250770, ENSG00000250771, ENSG00000250794, ENSG00000250815, ENSG00000250826, ENSG00000250828,
ENSG00000250850, ENSG00000250853, ENSG00000250857, ENSG00000250860, ENSG00000250869, ENSG00000250885, ENSG00000250890, ENSG00000250891, ENSG00000250900, ENSG00000250905, ENSG00000250906, ENSG00000250910, ENSG00000250914, ENSG00000250921, ENSG00000250929, ENSG00000250933, ENSG00000250938, ENSG00000250939, ENSG00000250961, ENSG00000250966, ENSG00000250968, ENSG00000250971, ENSG00000250972, ENSG00000250986, ENSG00000250995,
ENSG00000250999, ENSG00000251001, ENSG00000251003, ENSG00000251015, ENSG00000251026, ENSG00000251062, ENSG00000251078, ENSG00000251079, ENSG00000251099, ENSG00000251106, ENSG00000251107, ENSG00000251111, ENSG00000251112, ENSG00000251118, ENSG00000251131, ENSG00000251135, ENSG00000251148, ENSG00000251151, ENSG00000251161, ENSG00000251162, ENSG00000251171, ENSG00000251182, ENSG00000251186, ENSG00000251187, ENSG00000251193,
ENSG00000251195, ENSG00000251196, ENSG00000251203, ENSG00000251204, ENSG00000251209, ENSG00000251244, ENSG00000251249, ENSG00000251250, ENSG00000251276, ENSG00000251279, ENSG00000251284, ENSG00000251285, ENSG00000251288, ENSG00000251291, ENSG00000251292, ENSG00000251296, ENSG00000251298, ENSG00000251301, ENSG00000251304, ENSG00000251308, ENSG00000251309, ENSG00000251311, ENSG00000251317, ENSG00000251322, ENSG00000251326,
ENSG00000251334, ENSG00000251345, ENSG00000251348, ENSG00000251357, ENSG00000251360, ENSG00000251366, ENSG00000251368, ENSG00000251396, ENSG00000251405, ENSG00000251411, ENSG00000251418, ENSG00000251427, ENSG00000251431, ENSG00000251435, ENSG00000251436, ENSG00000251437, ENSG00000251445, ENSG00000251450, ENSG00000251452, ENSG00000251453, ENSG00000251455, ENSG00000251458, ENSG00000251461, ENSG00000251463, ENSG00000251464,
ENSG00000251467, ENSG00000251483, ENSG00000251484, ENSG00000251489, ENSG00000251492, ENSG00000251495, ENSG00000251504, ENSG00000251508, ENSG00000251513, ENSG00000251516, ENSG00000251520, ENSG00000251521, ENSG00000251526, ENSG00000251535, ENSG00000251537, ENSG00000251549, ENSG00000251550, ENSG00000251569, ENSG00000251572, ENSG00000251584, ENSG00000251586, ENSG00000251591, ENSG00000251593, ENSG00000251604, ENSG00000251608,
ENSG00000251609, ENSG00000251614, ENSG00000251619, ENSG00000251623, ENSG00000251635, ENSG00000251636, ENSG00000251638, ENSG00000251639, ENSG00000251644, ENSG00000251648, ENSG00000251661, ENSG00000251666, ENSG00000251675, ENSG00000251680, ENSG00000251682, ENSG00000251685, ENSG00000251715, ENSG00000251775, ENSG00000251778, ENSG00000251822, ENSG00000251844, ENSG00000252011, ENSG00000252139, ENSG00000252192, ENSG00000252200,
ENSG00000252211, ENSG00000252230, ENSG00000252238, ENSG00000252249, ENSG00000252290, ENSG00000252291, ENSG00000252352, ENSG00000252408, ENSG00000252409, ENSG00000252410, ENSG00000252438, ENSG00000252537, ENSG00000252569, ENSG00000252690, ENSG00000252719, ENSG00000252762, ENSG00000252804, ENSG00000252824, ENSG00000252839, ENSG00000252868, ENSG00000252888, ENSG00000253013, ENSG00000253049, ENSG00000253067, ENSG00000253072,
ENSG00000253079, ENSG00000253086, ENSG00000253100, ENSG00000253102, ENSG00000253105, ENSG00000253111, ENSG00000253114, ENSG00000253125, ENSG00000253126, ENSG00000253133, ENSG00000253135, ENSG00000253144, ENSG00000253166, ENSG00000253172, ENSG00000253180, ENSG00000253181, ENSG00000253182, ENSG00000253186, ENSG00000253213, ENSG00000253217, ENSG00000253224, ENSG00000253225, ENSG00000253227, ENSG00000253228, ENSG00000253233,
ENSG00000253234, ENSG00000253237, ENSG00000253242, ENSG00000253244, ENSG00000253257, ENSG00000253258, ENSG00000253261, ENSG00000253262, ENSG00000253266, ENSG00000253269, ENSG00000253273, ENSG00000253290, ENSG00000253299, ENSG00000253318, ENSG00000253320, ENSG00000253335, ENSG00000253338, ENSG00000253341, ENSG00000253346, ENSG00000253348, ENSG00000253355, ENSG00000253362, ENSG00000253364, ENSG00000253377, ENSG00000253379,
ENSG00000253380, ENSG00000253382, ENSG00000253383, ENSG00000253384, ENSG00000253390, ENSG00000253394, ENSG00000253395, ENSG00000253396, ENSG00000253401, ENSG00000253413, ENSG00000253415, ENSG00000253421, ENSG00000253422, ENSG00000253428, ENSG00000253434, ENSG00000253438, ENSG00000253439, ENSG00000253455, ENSG00000253460, ENSG00000253468, ENSG00000253477, ENSG00000253480, ENSG00000253483, ENSG00000253493, ENSG00000253496,
ENSG00000253528, ENSG00000253535, ENSG00000253543, ENSG00000253546, ENSG00000253549, ENSG00000253552, ENSG00000253553, ENSG00000253563, ENSG00000253567, ENSG00000253577, ENSG00000253582, ENSG00000253603, ENSG00000253605, ENSG00000253606, ENSG00000253615, ENSG00000253618, ENSG00000253623, ENSG00000253633, ENSG00000253653, ENSG00000253654, ENSG00000253655, ENSG00000253665, ENSG00000253666, ENSG00000253669, ENSG00000253677,
ENSG00000253688, ENSG00000253691, ENSG00000253695, ENSG00000253698, ENSG00000253707, ENSG00000253711, ENSG00000253720, ENSG00000253721, ENSG00000253723, ENSG00000253760, ENSG00000253771, ENSG00000253772, ENSG00000253777, ENSG00000253778, ENSG00000253779, ENSG00000253784, ENSG00000253798, ENSG00000253800, ENSG00000253808, ENSG00000253810, ENSG00000253817, ENSG00000253820, ENSG00000253821, ENSG00000253823, ENSG00000253841,
ENSG00000253852, ENSG00000253853, ENSG00000253865, ENSG00000253866, ENSG00000253869, ENSG00000253874, ENSG00000253879, ENSG00000253885, ENSG00000253887, ENSG00000253889, ENSG00000253893, ENSG00000253894, ENSG00000253899, ENSG00000253915, ENSG00000253917, ENSG00000253920, ENSG00000253921, ENSG00000253923, ENSG00000253924, ENSG00000253930, ENSG00000253940, ENSG00000253945, ENSG00000253959, ENSG00000253961, ENSG00000253963,
ENSG00000253966, ENSG00000253968, ENSG00000253971, ENSG00000253981, ENSG00000253991, ENSG00000253997, ENSG00000254002, ENSG00000254010, ENSG00000254013, ENSG00000254027, ENSG00000254034, ENSG00000254054, ENSG00000254061, ENSG00000254065, ENSG00000254067, ENSG00000254079, ENSG00000254080, ENSG00000254088, ENSG00000254091, ENSG00000254106, ENSG00000254111, ENSG00000254119, ENSG00000254120, ENSG00000254131, ENSG00000254140,
ENSG00000254150, ENSG00000254178, ENSG00000254185, ENSG00000254187, ENSG00000254192, ENSG00000254215, ENSG00000254223, ENSG00000254225, ENSG00000254233, ENSG00000254240, ENSG00000254246, ENSG00000254247, ENSG00000254255, ENSG00000254262, ENSG00000254275, ENSG00000254279, ENSG00000254283, ENSG00000254286, ENSG00000254297, ENSG00000254308, ENSG00000254310, ENSG00000254313, ENSG00000254314, ENSG00000254336, ENSG00000254342,
ENSG00000254348, ENSG00000254352, ENSG00000254363, ENSG00000254367, ENSG00000254380, ENSG00000254387, ENSG00000254388, ENSG00000254396, ENSG00000254399, ENSG00000254406, ENSG00000254412, ENSG00000254417, ENSG00000254427, ENSG00000254433, ENSG00000254436, ENSG00000254441, ENSG00000254442, ENSG00000254453, ENSG00000254454, ENSG00000254457, ENSG00000254465, ENSG00000254481, ENSG00000254483, ENSG00000254489, ENSG00000254500,
ENSG00000254502, ENSG00000254507, ENSG00000254512, ENSG00000254527, ENSG00000254536, ENSG00000254537, ENSG00000254553, ENSG00000254554, ENSG00000254569, ENSG00000254583, ENSG00000254584, ENSG00000254590, ENSG00000254601, ENSG00000254607, ENSG00000254610, ENSG00000254621, ENSG00000254633, ENSG00000254635, ENSG00000254644, ENSG00000254670, ENSG00000254678, ENSG00000254687, ENSG00000254692, ENSG00000254696, ENSG00000254699
